Organism: Pseudomonas aeruginosa PAO1
Source: Gene Ontology annotations
Aspect: biological process
Evidence codes: IEA electronic annotation

Genes annotated directly (1):
- ilvE: involved in, IEA

Further genes annotated to more specific terms (32):
aruI, asd, bkdA1, bkdA2, gcl, ilvA1, ilvA2, ilvC, ilvD, ilvH, ilvI, leuA, leuB, leuC, leuD, liuA, liuB, liuC, liuD, liuE, mmsA, mmsB, PA0130, PA0744, PA0747,
PA1217, PA1417, PA2035, PA2355, PA3416, PA3506, PA4180

GO term: branched-chain amino acid metabolic process
The chemical reactions and pathways involving amino acids containing a branched carbon skeleton, comprising isoleucine, leucine and valine.
Identifier: GO:0009081
Synonyms: branched chain family amino acid metabolism
Parent terms: is a amino acid metabolic process; is a carboxylic acid metabolic process
Child terms with annotated genes: L-leucine metabolic process (12); branched-chain amino acid biosynthetic process (19); branched-chain amino acid catabolic process (14)
